Synaptic term: modulation of chemical synaptic transmission
Species: Homo sapiens
Database: SynGO
GO term: GO:0050804

Annotated genes (90):
- ABR (ABR activator of RhoGEF and GTPase): PMID 20962234 (intacttissue, field, knockout)
- ADCY1 (adenylate cyclase 1): PMID 10482244 (intacttissue, field, knockout)
- ADCY8 (adenylate cyclase 8): PMID 14585998 (intacttissue, field, knockout); PMID 10482244 (intacttissue, field, knockout)
- AKAP12 (A-kinase anchoring protein 12): PMID 23238728 (intacttissue, patchclamp, wb, knockout)
- AKAP7 (A-kinase anchoring protein 7): PMID 27911261 (intacttissue, patchclamp, field, knockout)
- ARC (activity regulated cytoskeleton associated protein): PMID 17898216 (intacttissue, patchclamp, rnai)
- ARHGAP44 (Rho GTPase activating protein 44): PMID 23739967 (cultneuron, confocal, overexpression)
- ARRB2 (arrestin beta 2): PMID 27886171 (intacttissue, patchclamp, knockout)
- BAIAP2 (BAR/IMD domain containing adaptor protein 2): PMID 19193906 (intacttissue, patchclamp, field, knockout); PMID 19193906 (intacttissue, patchclamp, field, knockout)
- BAIAP3 (BAI1 associated protein 3): PMID 23698091 (intacttissue, patchclamp, knockout)
- BCR (BCR activator of RhoGEF and GTPase): PMID 20962234 (intacttissue, field, knockout)
- BTBD9 (BTB domain containing 9): PMID 22536397 (intacttissue, patchclamp, field, knockout)
- CAMKV (CaM kinase like vesicle associated): PMID 27796283 (intacttissue, cultneuron, confocal, patchclamp, field, rnai, antibody)
- CBLN2 (cerebellin 2 precursor): PMID 29784783 (intacttissue, patchclamp, knockout, rnai, overexpression)
- CDH11 (cadherin 11): PMID 10860580 (intacttissue, field, knockout, none)
- CDH2 (cadherin 2): PMID 9655504 (intacttissue, field, antagonist)
- CDKL5 (cyclin dependent kinase like 5): PMID 22922712 (intacttissue, cultneuron, confocal, generic, ip, rnai, overexpression, antibody)
- CFL1 (cofilin 1): PMID 16025109 (intacttissue, patchclamp, antagonist)
- CHMP2B (charged multivesicular body protein 2B): PMID 25698751 (intacttissue, confocal, patchclamp, rnai, overexpression)
- CNTNAP4 (contactin associated protein family member 4): PMID 24870235 (intacttissue, em, generic, knockout)
- CPEB1 (cytoplasmic polyadenylation element binding protein 1): PMID 14697206 (intacttissue, field, generic, rnai)
- DGKB (diacylglycerol kinase beta): PMID 20657643 (intacttissue, field, knockout)
- DGKE (diacylglycerol kinase epsilon): PMID 11287665 (intacttissue, field, knockout)
- DLGAP1 (DLG associated protein 1): PMID 22328512 (cultneuron, patchclamp, generic, overexpression)
- DLGAP2 (DLG associated protein 2): PMID 25071926 (intacttissue, em, wffluo, patchclamp, generic, knockout)
- DLGAP3 (DLG associated protein 3): PMID 17713528 (intacttissue, em, field, wb, generic, knockout)
- DNM1 (dynamin 1): PMID 24643165 (intacttissue, field, rnai)
- EPHA7 (EPH receptor A7): PMID 24707048 (intacttissue, cultneuron, generic, patchclamp, knockout)
- EPHB1 (EPH receptor B1): PMID 19523204 (intacttissue, generic, field, wb, knockout, antibody)
- FYN (FYN proto-oncogene, Src family tyrosine kinase): PMID 1361685 (intacttissue, patchclamp, knockout)
- GABRR1 (gamma-aminobutyric acid type A receptor subunit rho1): PMID 12019334 (intacttissue, confocal, patchclamp, knockout, antagonist); PMID 12019334 (intacttissue, patchclamp, knockout)
- GPER1 (G protein-coupled estrogen receptor 1): PMID 29421611 (intacttissue, field, antagonist)
- GRM5 (glutamate metabotropic receptor 5): PMID 11431513 (intacttissue, patchclamp, knockout)
- HNRNPK (heterogeneous nuclear ribonucleoprotein K): PMID 24990929 (cultneuron, generic, rnai)
- IQSEC2 (IQ motif and Sec7 domain ArfGEF 2): PMID 27009485 (cultneuron, confocal, patchclamp, rnai, overexpression)
- ITGB1 (integrin subunit beta 1): PMID 17065460 (intacttissue, field, knockout)
- JAK2 (Janus kinase 2): PMID 22284190 (intacttissue, patchclamp, rnai)
- KCNN2 (potassium calcium-activated channel subfamily N member 2): PMID 26166566 (intacttissue, field, antagonist)
- L1CAM (L1 cell adhesion molecule): PMID 7997264 (intacttissue, field, antagonist)
- LRFN2 (leucine rich repeat and fibronectin type III domain containing 2): PMID 28604739 (intacttissue, patchclamp, field, knockout)
- LRRC4 (leucine rich repeat containing 4): PMID 25411505 (intacttissue, field, knockout)
- LRRC4C (leucine rich repeat containing 4C): PMID 25411505 (intacttissue, field, knockout)
- MAPK3 (mitogen-activated protein kinase 3): PMID 12062026 (intacttissue, field, knockout)
- MAPK8 (mitogen-activated protein kinase 8): PMID 17284179 (intacttissue, field, knockout)
- MAPK9 (mitogen-activated protein kinase 9): PMID 15816869 (intacttissue, field, knockout)
- MYO5B (myosin VB): PMID 18984164 (intacttissue, patchclamp, optical, knockout)
- NCAM1 (neural cell adhesion molecule 1): PMID 7997264 (intacttissue, field, overexpression, antibody)
- NCAN (neurocan): PMID 11486035 (intacttissue, field, knockout, none)
- NRG3 (neuregulin 3): PMID 29114105 (intacttissue, field, overexpression)
- NTNG1 (netrin G1): PMID 25411505 (intacttissue, field, knockout)
- NTNG2 (netrin G2): PMID 25411505 (intacttissue, field, knockout)
- P2RX3 (purinergic receptor P2X 3): PMID 17074061 (intacttissue, field, knockout)
- PACSIN2 (protein kinase C and casein kinase substrate in neurons 2): PMID 23918399 (cultneuron, patchclamp, knockout)
- PAFAH1B1 (platelet activating factor acetylhydrolase 1b regulatory subunit 1): PMID 29150182 (intacttissue, patchclamp, knockout)
- PCDH8 (protocadherin 8): PMID 10383464 (intacttissue, field, antagonist)
- PDE4A (phosphodiesterase 4A): PMID 27559174 (intacttissue, field, overexpression)
- PFN1 (profilin 1): PMID 26951674 (cultneuron, confocal, frap, patchclamp, rnai)
- PFN2 (profilin 2): PMID 26951674 (cultneuron, confocal, frap, patchclamp, rnai)
- PLCB4 (phospholipase C beta 4): PMID 11551922 (intacttissue, patchclamp, knockout)
- PLCG1 (phospholipase C gamma 1): PMID 28138157 (intacttissue, field, knockout)
- PPP1R9A (protein phosphatase 1 regulatory subunit 9A): PMID 16600521 (intacttissue, patchclamp, knockout)
- PRKAR1B (protein kinase cAMP-dependent type I regulatory subunit beta): PMID 9054501 (intacttissue, field, knockout); PMID 7568030 (intacttissue, field, knockout)
- PRKAR2A (protein kinase cAMP-dependent type II regulatory subunit alpha): PMID 15255994 (intacttissue, field, knockout)
- PRKAR2B (protein kinase cAMP-dependent type II regulatory subunit beta): PMID 15483123 (intacttissue, field, knockout)
- PTN (pleiotrophin): PMID 12093164 (intacttissue, field, knockout, overexpression)
- PTPRA (protein tyrosine phosphatase receptor type A): PMID 12912911 (intacttissue, field, knockout)
- PTPRD (protein tyrosine phosphatase receptor type D): PMID 10856223 (intacttissue, field, knockout)
- PTPRS (protein tyrosine phosphatase receptor type S): PMID 22519304 (intacttissue, field, knockout)
- RGS14 (regulator of G protein signaling 14): PMID 28776200 (intacttissue, patchclamp, knockout)
- ROR2 (ROR family WNT receptor 2): PMID 26311509 (cultneuron, patchclamp, rnai)
- RPS6KB1 (ribosomal protein S6 kinase B1): PMID 18174371 (intacttissue, field, knockout)
- RTN4 (reticulon 4): PMID 30040841 (cultneuron, patchclamp, knockout, antagonist)
- SHANK1 (SH3 and multiple ankyrin repeat domains 1): PMID 18272690 (intacttissue, cultneuron, em, confocal, generic, wb, generic, knockout)
- SHANK3 (SH3 and multiple ankyrin repeat domains 3): PMID 27161151 (intacttissue, confocal, generic, wb, knockout)
- SLC6A6 (solute carrier family 6 member 6): PMID 12824447 (intacttissue, field, knockout)
- SRGN (serglycin): PMID 27453502 (intacttissue, cultneuron, confocal, field, knockout)
- STAT3 (signal transducer and activator of transcription 3): PMID 22284190 (cultneuron, patchclamp, rnai, antagonist)
- STAU1 (staufen double-stranded RNA binding protein 1): PMID 21635779 (intacttissue, confocal, field, rnai)
- STX3 (syntaxin 3): PMID 23395379 (intacttissue, cultneuron, confocal, patchclamp, rnai, overexpression)
- SYNGAP1 (synaptic Ras GTPase activating protein 1): PMID 27565345 (cultneuron, cellfree, confocal, generic, generic, rnai, overexpression, antibody)
- SYNPR (synaptoporin): PMID 23312519 (cultneuron, confocal, patchclamp, rnai, antibody)
- TNR (tenascin R): PMID 11377840 (intacttissue, field, generic, knockout)
- TRIO (trio Rho guanine nucleotide exchange factor): PMID 26858404 (intacttissue, patchclamp, rnai, overexpression)
- TUBB2B (tubulin beta 2B class IIb): PMID 27594048 (intacttissue, confocal, field, knockout)
- UBE3A (ubiquitin protein ligase E3A): PMID 26166566 (intacttissue, field, knockout)
- VGF (VGF nerve growth factor inducible): PMID 14645472 (cultneuron, patchclamp, antagonist)
- VPS35 (VPS35 retromer complex component): PMID 30155515 (intacttissue, generic, wb, knockout)
- WNK1 (WNK lysine deficient protein kinase 1): PMID 26126716 (intacttissue, cultneuron, generic, rnai, antagonist)
- WNT3A (Wnt family member 3A): PMID 16501258 (intacttissue, confocal, field, overexpression, antagonist, antibody)
- WNT5A (Wnt family member 5A): PMID 26311509 (intacttissue, cultneuron, patchclamp, field, photoconversion, antagonist)
